microRNA set: Napb
Species: Mus musculus
Database: miEAA, miRTarBase mature

microRNAs (10):
- mmu-miR-17-5p
- mmu-miR-223-3p
- mmu-miR-340-5p
- mmu-miR-34b-5p
- mmu-miR-425-5p
- mmu-miR-466d-5p
- mmu-miR-466i-5p
- mmu-miR-466k
- mmu-miR-466l-5p
- mmu-miR-541-5p
